Curated Gene Ontology annotations of one organism
Evidence codes: ISS sequence or structural similarity

cytoplasm (cellular component, GO:0005737)
- P89002 (Cellular tumor antigen p53): located in, ISS

endosome lumen (cellular component, GO:0031904)
- NGF (Beta-nerve growth factor): located in, ISS

extracellular region (cellular component, GO:0005576)
- NGF: located in, ISS

mitochondrion (cellular component, GO:0005739)
- P89002: located in, ISS

nucleolus (cellular component, GO:0005730)
- P89002: located in, ISS

nucleus (cellular component, GO:0005634)
- P89002: located in, ISS

plasma membrane (cellular component, GO:0005886)
- CCKBR (Gastrin/cholecystokinin type B receptor): located in, ISS

ATP-dependent DNA/DNA annealing activity (molecular function, GO:0036310)
- P89002: enables, ISS

DNA binding (molecular function, GO:0003677)
- P89002: enables, ISS

adenine phosphoribosyltransferase activity (molecular function, GO:0003999)
- APRT (Adenine phosphoribosyltransferase): enables, ISS

copper ion binding (molecular function, GO:0005507)
- P89002: enables, ISS

gastrin receptor activity (molecular function, GO:0015054)
- CCKBR: enables, ISS

metalloendopeptidase inhibitor activity (molecular function, GO:0008191)
- NGF: enables, ISS

cellular senescence (biological process, GO:0090398)
- P89002: involved in, ISS

negative regulation of cell growth (biological process, GO:0030308)
- P89002: involved in, ISS

nucleotide-excision repair (biological process, GO:0006289)
- P89002: involved in, ISS

oligodendrocyte apoptotic process (biological process, GO:0097252)
- P89002: involved in, ISS

positive regulation of apoptotic process (biological process, GO:0043065)
- P89002: involved in, ISS

positive regulation of cell population proliferation (biological process, GO:0008284)
- CCKBR: involved in, ISS

positive regulation of cytosolic calcium ion concentration (biological process, GO:0007204)
- CCKBR: involved in, ISS

Organism: Mastomys natalensis
